# RNA polymerase II core complex assembly

Organism: Candida albicans SC5314
Source: Gene Ontology annotations
Aspect: biological process
Evidence codes: IBA biological aspect of ancestor

The aggregation, arrangement and bonding together of a set of components to form the eukaryotic RNA polymerase II core complex.

Genes annotated directly (1):
- GIM5 (Gim5p): involved in, IBA

Identifier: GO:1990114
Synonyms: DNA-directed RNA polymerase II, core complex assembly
Parent terms: is a protein-containing complex assembly
